GO term: D-glucose transmembrane transport
Species: Danio rerio
Database: Gene Ontology annotations
Description: The process in which D-glucose is transported across a membrane.
Identifier: GO:1904659
Synonyms: glucose transmembrane transport
Parent terms: is a hexose transmembrane transport
Child terms with annotated genes: D-glucose import across plasma membrane (10)
Aspect: biological process
Evidence codes: IBA biological aspect of ancestor; IEA electronic annotation

Genes annotated directly (3):
- slc2a12 (solute carrier family 2 member 12): involved in, IBA
- slc45a1 (solute carrier family 45 member 1): involved in, IEA
- slc2a10 (solute carrier family 2 member 10): involved in, IBA

Further genes annotated to more specific terms (9):
- slc2a11a (solute carrier family 2 member 11a)
- slc2a11b (solute carrier family 2 member 11b)
- slc60a2b (solute carrier family 60 member 2b)
- slc2a3a (solute carrier family 2 member 3a)
- alms1 (ALMS1 centrosome and basal body associated protein)
- slc2a9l1 (solute carrier family 2 member 9, like 1)
- slc2a15a (solute carrier family 2 member 15a)
- slc2a1b (solute carrier family 2 member 1b)
- slc2a1c (solute carrier family 2 member 1c)
